Organism: Sus scrofa
Source: TISSUES (Jensen lab), experiments channel; confidence from 1 to 5 (part 5 of 5)
Aspect: BrendaTissueOBO

Genes annotated directly: confidence 1, Aarhus | confidence 0, FAANG, continued:
- TRIM59 (tripartite motif containing 59)
- TYRO3 (TYRO3 protein tyrosine kinase)
- USE1 (unconventional SNARE in the ER 1)
- VPS13C (vacuolar protein sorting 13 homolog C)
- WEE1 (WEE1 G2 checkpoint kinase)
- ZFP69B (ZFP69 zinc finger protein B)
- ZFYVE16 (zinc finger FYVE-type containing 16)
- ZNF316 (zinc finger protein 316)
- ZNF608 (zinc finger protein 608)
- ZNFX1 (zinc finger NFX1-type containing 1)

Genes annotated directly: confidence 1, Aarhus (81):
- F1SBB9_PIG
- ZRSR2 (zinc finger CCCH-type, RNA binding motif and serine/arginine rich 2)
- TMSB15C (thymosin beta 15C)
- TBC1D25 (TBC1 domain family member 25)
- LOC100520992 (protein ARMCX6)
- MIPOL1 (mirror-image polydactyly 1)
- TSSK3 (testis specific serine kinase 3)
- PBDC1 (polysaccharide biosynthesis domain containing 1)
- VMO1 (vitelline membrane outer layer 1 homolog)
- F1RQ46_PIG
- ASB9 (ankyrin repeat and SOCS box containing 9)
- ZFX (zinc finger protein X-linked)
- GPM6A (glycoprotein M6A)
- F1SF34_PIG
- SLC25A14 (solute carrier family 25 member 14)
- ENPEP (glutamyl aminopeptidase)
- LOC100627762 (zinc finger protein 33B)
- MYL6 (myosin light chain 6)
- NOP56 (NOP56 ribonucleoprotein)
- PIM2 (Pim-2 proto-oncogene, serine/threonine kinase)
- KLRD1 (killer cell lectin like receptor D1)
- PIN4 (peptidylprolyl cis/trans isomerase, NIMA-interacting 4)
- I3L6E6_PIG
- F1S983_PIG
- TCEAL1 (transcription elongation factor A like 1)
- DMD (dystrophin)
- CCP110 (centriolar coiled-coil protein 110)
- I3LQC1_PIG
- GEMIN8 (gem nuclear organelle associated protein 8)
- B3GNT2 (UDP-GlcNAc:betaGal beta-1,3-N-acetylglucosaminyltransferase 2)
- LOC100516420 (adhesion G protein-coupled receptor E2)
- HTATSF1 (HIV-1 Tat specific factor 1)
- A0A286ZLJ2_PIG
- LAG3 (lymphocyte activating 3)
- PACSIN3 (protein kinase C and casein kinase substrate in neurons 3)
- I3LMR4_PIG
- BEX1 (brain expressed X-linked 1)
- KLF10 (KLF transcription factor 10)
- ZC4H2 (zinc finger C4H2-type containing)
- S100A16 (S100 calcium binding protein A16)
- ITM2A (integral membrane protein 2A)
- ZP3 (zona pellucida glycoprotein 3)
- F1RUF1_PIG
- ETAA1 (ETAA1 activator of ATR kinase)
- ALDH1A1 (aldehyde dehydrogenase 1 family member A1)
- KLHL15 (kelch like family member 15)
- TMEM170B (transmembrane protein 170B)
- IQSEC2 (IQ motif and Sec7 domain ArfGEF 2)
- I3L7W9_PIG
- SUCNR1 (succinate receptor 1)
- MAGEH1 (MAGE family member H1)
- PNCK (pregnancy up-regulated nonubiquitous CaM kinase)
- RP2 (RP2 activator of ARL3 GTPase)
- TIMM8A (translocase of inner mitochondrial membrane 8A)
- RNF113A (ring finger protein 113A)
- RNF128 (ring finger protein 128)
- I3LV77_PIG
- GPKOW (G-patch domain and KOW motifs)
- ADGRG2 (adhesion G protein-coupled receptor G2)
- QTRT2 (queuine tRNA-ribosyltransferase accessory subunit 2)
- SEC22B (SEC22 homolog B, vesicle trafficking protein)
- MAOB (monoamine oxidase B)
- MID1IP1 (MID1 interacting protein 1)
- SFT2D3 (SFT2 domain containing 3)
- POLA1 (DNA polymerase alpha 1, catalytic subunit)
- COL23A1 (collagen type XXIII alpha 1 chain)
- I3LCL5_PIG
- TIMM17B (translocase of inner mitochondrial membrane 17B)
- BRCC3 (BRCA1/BRCA2-containing complex subunit 3)
- LAGE3 (L antigen family member 3)
- SLC1A4 (solute carrier family 1 member 4)
- TIGIT (T cell immunoreceptor with Ig and ITIM domains)
- IL13RA2 (interleukin 13 receptor subunit alpha 2)
- EIF2S3 (eukaryotic translation initiation factor 2 subunit gamma)
- SOWAHD (sosondowah ankyrin repeat domain family member D)
- CXorf56
- PRSS12 (serine protease 12)
- ZNF570 (zinc finger protein 570)
- A0A5G2QJF6_PIG
- LOC100625207 (ubiquitin carboxyl-terminal hydrolase 9X)
- SMIM5 (small integral membrane protein 5)

Genes annotated directly: confidence 0, Aarhus; FAANG | confidence 2, Array (12):
- ALG11 (ALG11 alpha-1,2-mannosyltransferase)
- ATP8A1 (ATPase phospholipid transporting 8A1)
- FRY (FRY microtubule binding protein)
- INO80D (INO80 complex subunit D)
- IRAK3 (interleukin 1 receptor associated kinase 3)
- ITPA (inosine triphosphatase)
- MGA (MAX dimerization protein MGA)
- POU2F1 (POU class 2 homeobox 1)
- SLC38A2 (solute carrier family 38 member 2)
- TEAD1 (TEA domain transcription factor 1)
- TET1 (tet methylcytosine dioxygenase 1)
- UBN2 (ubinuclein 2)

Genes annotated directly: confidence 1, Aarhus | confidence 2, Array; FAANG (38):
CAP1, GOSR2, MRPS10, DRAM2, SMIM11, TPST1, AP3M1, LTA4H, CIDEB, AIDA, WBP11, R3HDM2, SMC6, HMGN4, PSMA4, ERGIC2, GTF2A2, GLTP, PPP1R12A, TCF7L2, SGPL1, CYRIA, GSK3B, GBA1, VPS29,
SLC7A7, CAV1, UTRN, CCNY, CSNK2A1, CYB5B, GPBP1, HHEX, CNOT2, OXA1L, FUT8, RNF38, SCARB1

Genes annotated directly: confidence 2, Aarhus; FAANG (273):
A0A286ZL89_PIG, A0A287BKE9_PIG, A0A5G2R9C4_PIG, ABHD17A, AFAP1L1, AIP, AP1M1, AP2A2, APBB1IP, API5, ARHGAP1, ARV1, ATP5F1D, AZIN1, BCL2A1, BTBD2, C2H11orf58, C2H1orf35, C5H12orf57, C9orf78, CACYBP, CALM3, CANX, CAPN1, CAPNS1,
CAT, CBR1, CCDC124, CCNL1, CD151, CD82, CDC37, CDK2AP2, CDV3, CHID1, CHRAC1, CHTOP, CIRSR, CISD2, CLTB, CNN1, CNN2, COLGALT1, COPE, CORO1B, COX8A, COXFA4, CPT1A, CSNK1A1, CTNNA1,
CTSW, CWC15, CYSTM1, DBI, DDB1, DNASE2, DNM2, DRAP1, DSTN, DUT, EIF2S2, EIF3G, EIF4G2, ELAVL1, ELOF1, ERAP2, ERBIN, ETF1, F1RWB7_PIG, F1SHL4_PIG, F1SMF9_PIG, FAM162A, FAM32A, FAM91A1, FBL,
FCRL5, FERMT3, FKBP2, FKBP8, FNBP4, G3BP2, GATD3, GIMAP4, GLRX, GNS, GRK2, GTF2F1, H2BC5, HAGH, HEXB, HMGN2, HNRNPA3, HNRNPH2, HNRNPM, HNRNPR, HNRNPUL2, HPF1, HSPA4, HSPA9, I3LDX9_PIG,
I3LPP0_PIG, ICOSLG, IFI44L, IFITM1, IL27RA, ILF2, IPO7, ISCU, JAK3, KCNE1, KHSRP, KIAA1191, KLC1, KXD1, LAP3, LAT2, LDHA, LDHB-2, LMAN2, LOC100516957, LOC100520401, LOC100521680, LOC100524239, LOC100621287, LOC100737981,
LOC102160313, LOC102163533, LPXN, LRATD1, LSM5, LSM7, MACROH2A1, MAN2B1, MAP2K2, MAPKAP1, MARCHF2, MAT2A, MATR3, MBD3, MGAT1, MGAT4B, MICOS10, MICOS13, MIDN, MRPL40, MRPS33, MTA2, MYO9B, MZB1, NAP1L4,
NDUFA13, NDUFA2, NDUFB7, NDUFS3, NDUFV1, NHP2, NOTCH3, NPM1, NR1H3, NSA2, OSBPL9, OTUB1, PAIP2, PAM, PDCD10, PDHB, PDLIM2, PET100, PFDN1, PFDN5, PHC2, PIK3CG, PKN1, PNKD, PNN,
POLD4, POLR2E, PPP1CA, PPP1R14A, PPP1R14B, PPP1R18, PPP2CA, PRAM1, PRDX2, PRDX5, PRELID1, PRKACA, PRKCD, PRKCSH, PRPF19, PRXL2A, PSMA1, PSMC3, PSMD13, PSMD4, PTBP1, PTPN6, PTPRCAP, PTS, RAB11B,
RAB24, RAB8A, RAD23A, RAP1A, RAP1B, RARRES1, RASGRP2, RBBP4, REEP5, RESF1, REX1BD, RHOC, RNASEH2C, RPL15, RPN2, RPS15, S100A4, SAFB, SAR1B, SDHC, SELENOK, SEPTIN4, SERPINB6, SF3B2, SIPA1,
SLC15A3, SLC25A39, SLC44A2, SMIM7, SNAPIN, SNRNP70, SNRPD3, SNRPF, SQSTM1, STK11, STMN1, STRAP, STXBP2, SUMO3, SUPT16H, TAF7, TALDO1, TBCA, TCF7, TENT2, TGFBI, TMED7, TMED9, TMEM208, TMEM258,
TP53I11, TPP1, TRAPPC3, TRAPPC5, TRIR, TSPAN4, TUBA1A, TYK2, UBE2E2, UBE2I, UBQLN1, UNC93B1, UQCC3, UQCRQ, VAMP8, VAT1, VAV1, VDAC1, VEGFB, WBP2, WDR83OS, ZC3H11A, ZFAND6

Genes annotated directly: confidence 1, Aarhus; FAANG | confidence 2, Array (294):
PLCB4, MED13, LRCH1, PDE4B, CDK19, NRP1, KLHL28, NBN, FOXO1, MEX3C, ATAT1, RC3H1, RCSD1, C16orf72, GOT2, CYLD, TRRAP, CACUL1, AIMP1, ITPR2, CMAH, TCF4, ZC3HAV1, TAF2, SRPK1,
IDE, PKN2, ATF6, NCOA6, JAZF1, TSC22D1, PIK3C3, TET2, CCNT2, BIRC6, SYNJ2BP, U2SURP, MAPK1IP1L, BCAS3, FRMD6, GPR183, AGFG1, PARP8, CRIM1, FBXL20, HACD3, ANAPC1, STRN, EIF4E3, FHIP2A,
LPCAT3, UVRAG, CBL, FRS2, GABBR1, FOXO3, TMEM131L, SP1, TACC1, STIM1, SRSF7, TRAPPC8, PAN3, ACTR10, SUPT20H, NF1, A0A287BDP1_PIG, NID1, RCOR1, EIF4EBP2, ETV6, SDC4, ADAM19, GPAT4, MED6,
EXOC4, ANPEP, RAE1, EI24, FRYL, MKLN1, ARHGAP35, TOP2A, KMT2A, OGFRL1, MADD, PUM2, RNF13, PPP3CA, BMPR2, CSNK2A2, BLNK, DENND2D, LYST, ANKIB1, EPRS1, KIT, CCDC6, TNKS2, CLOCK,
NKTR, SLC35A5, POLDIP3, CNOT8, CLDND1, ASCC3, ADGRG1, FOXN3, PRKD3, RALGAPB, GPCPD1, FCN2, ADGRG6, SPTLC2, USP25, ANKRD17, CNOT6L, MNDA, MRPL17, SOS2, STAT5A, NUFIP2, KLHL24, ERCC3, PIK3C2A,
HDAC9, MCM2, FBXO21, CCDC186, UBA3, AP1G1, CPED1, CENATAC, MED13L, CPSF3, MACF1, SLAIN2, CDC45, K7GLM8_PIG, CDIPT, ERP44, CSTF1, ASXL2, GIT2, CDS2, TRAM2, BAZ2B, USP3, SLK, ARRDC4,
LRRC28, H2AC12, ERG, TLK1, KHDC4, RASGRP1, TBC1D5, TUBA4A, ATP13A3, ZNF652, KIRREL1, TRAPPC6B, PRKAR2A, ATP2B1, ITSN2, TBL1XR1, JMJD1C, UGGT1, LOC100127131, STAU2, RFX7, UBE2K, GOSR1, SLAMF6, CLIC5,
HPSE, CHP1, ATXN2, NCOA3, ANKRD12, CDC73, CCDC25, PPT2, ATAD1, PDE8A, CDC27, LAMC1, FEM1B, FCHSD2, NFKBIZ, MICU2, ABHD2, NAA25, RPAP2, ARFGEF2, NSD3, KMT2C, UBE4A, PRP4K, PPIL2,
STX17, UBR4, CUL1, MYOF, CNOT9, UQCRC2, SERTAD2, ATP11B, TLR2, UBAP2, NCOA1, SEC24D, ODF2, CHD2, PHF20L1, CD84, QDPR, LIX1L, CFLAR, IKZF3, QRICH1, PIAS1, CCSER2, CREBRF, PXK,
SMAD4, PPP2R1B, LGALS8, BRAF, DCP1A, ADD3, XRN1, ECPAS, JOSD1, MEF2A, MAP3K1, SUZ12, TUT4, RIGI, RAB31, DCAF7, FNDC3B, MLLT10, SKP2, ABCE1, SRF, SLC29A1, COL5A1, MDM2, LIFR,
ARID2, ZZEF1, PTPN13, CNIH4, MEF2D, SLC35G1, RPRD2, PRDM2, PI4KA, NISCH, LRRC8B, INPP4A, IFIT5, PTDSS1, RAPH1, DROSHA, ATF7IP, TMEM154, HMBOX1, C5orf51, MMADHC, SSH1, GATAD2B, MGAT4A, USP24,
FYCO1, EXOC1, PARP14, BAZ1B, ARL6IP6, YEATS2, ATP6V0A2, SLC2A3, SHOC2, PCLAF, ZEB2, PPP3CB, IST1, NR2C2, ANKRD44, DEGS1, OGA, TTC13, CHD8

Genes annotated directly: confidence 3, Array (9):
ATP6 ATP8 COX1 COX3 LOC100154071 LOC100158121-2 MUC13 SLC40A1 ssc-miR-10a-5p

Genes annotated directly: confidence 2, Aarhus; FAANG | confidence 3, Array (20):
- YWHAB (tyrosine 3-monooxygenase/tryptophan 5-monooxygenase activation protein beta)
- A0A286ZUD7_PIG
- PLXNC1 (plexin C1)
- SSR2 (signal sequence receptor subunit 2)
- HSPA8 (heat shock protein family A (Hsp70) member 8)
- LGMN (legumain)
- ACTR2 (actin related protein 2)
- DDX39B (DExD-box helicase 39B)
- SDHB (succinate dehydrogenase complex iron sulfur subunit B)
- FKBP1A (FKBP prolyl isomerase 1A)
- CD47 (CD47 molecule)
- SLA-DMA (swine leukocyte antigen complex, class II, DM alpha)
- CTSH (cathepsin H)
- C1QB (complement C1q B chain)
- SON (SON DNA and RNA binding protein)
- PTPRC (protein tyrosine phosphatase receptor type C)
- JAK1 (Janus kinase 1)
- EIF4H (eukaryotic translation initiation factor 4H)
- BAG6 (BAG cochaperone 6)
- GPI (glucose-6-phosphate isomerase)

Genes annotated directly: confidence 3, Aarhus; Array; 1 more (23):
- ACTA2 (actin alpha 2, smooth muscle)
- ACTB (actin beta)
- ARPC2 (actin related protein 2/3 complex subunit 2)
- B2M (beta-2-microglobulin)
- C1QA (complement C1q A chain)
- CFL1 (cofilin 1)
- CXCL12 (C-X-C motif chemokine ligand 12)
- EEF1A1 (eukaryotic translation elongation factor 1 alpha 1)
- GAPDH (glyceraldehyde-3-phosphate dehydrogenase)
- GNAS (GNAS complex locus)
- HLA-DRA
- ITM2B (integral membrane protein 2B)
- JCHAIN (joining chain of multimeric IgA and IgM)
- LOC100737768 (hemoglobin subunit alpha-like)
- NUDT3 (nudix hydrolase 3)
- PSAP (prosaposin)
- RPL4 (ribosomal protein L4)
- RPL8 (ribosomal protein L8)
- RPS12 (ribosomal protein S12)
- RPS3 (ribosomal protein S3)
- SLA-DQA (swine leukocyte antigen complex, class II, DQ alpha)
- SRGN (serglycin)
- TMSB10 (thymosin beta 10)

Genes annotated directly: confidence 2, Array (32):
H2AC21, VAMP7, ssc-miR-202-5p, SH3BGRL, GABARAP, ssc-miR-150, ATP5MC2, BCL2L11, RPSA, USP22, MAB21L3, MIR328, LOC102164863, TAP1, MIR574, VEZF1, ZBTB20, LCLAT1, LOC100515554, GSC2, ssc-miR-181d-5p, GGN, GOLGA7, PDCD1LG2, ssc-miR-499-5p,
KANK4, ZNF644, DNASE1L1, ZAR1, CNGB1, TMEM45A, HACD2

Genes annotated directly: confidence 3, Aarhus; FAANG | confidence 2, Array (36):
RPL12, PFN1, VCAM1, PABPC1, NACA, TAGLN, CST3, RPS9, AIF1, RPL36AL, RPL5, UBB, CTSB, SELENOP, RPL34, CTSS, RPL10A, FTL, RPL24, EEF1B2, RPS6, C1QC, HBB, RPL19, RPS5,
ACTG1, RPL6, PPIA, FCER1G, DES, SLA-2, RPS24, RPS27, TYROBP, RPS18, A0A5G2QBT0_PIG

Genes annotated directly: confidence 1, Array | confidence 0, FAANG (86):
A0A287B6B5_PIG, A0A5G2QED1_PIG, ADGB, ADGRG5, ANKRD50, ATP5MF, ATP8B1, ATRNL1, C7orf25, CAPN3, CENPM, CEP85, CHEK1, CNIH1, CPT1B, CSTF2T, CYP3A22, DAG1, DCT, DENND1A, DGKQ, DIABLO, DISP1, DNMT3B, DUOX2,
DYNC2H1, ESCO2-2, FCSK, FHL3, GAS2L3, GLYCTK, GPR180, GTPBP2, HAMP, HEXD, IREB2, KCNN3, LCAT, LOC100156062, LOC100624226, LRRC45, MAP3K7, MASTL, MBP, MESP2, MMS22L, MTMR9, NCAPG2, NEIL3, NLK,
NLRC5, NPR1, NR4A1, PCSK5, PDSS2, PHACTR3, PLXNA4, POLH, PRMT2, RALGAPA1, REV3L, RFLNA, RFX3, RNASE1, RNF144A, RNF217, RNFT2, RTN4R, RTTN, SCN7A, SH3YL1, SLC60A1, SMARCC2, SORCS1, SYNE1,
SYT12, TANC2, TEAD4, TLE3, TMEM144, TMEM175, TMTC2, TP53BP1, USP40, ZBTB43, ZNF862

Genes annotated directly: confidence 1, Aarhus; Array | confidence 0, FAANG (153):
MTF1, LOC100152824, NCAPH, RHBDD1, PHACTR2, TLR9, TRAF5, HSPB6, CENPA, MSANTD2, ZNF507, PGM2, ZSCAN29, NES, ARHGEF17, GUCY1A1, METTL4, NR5A1, POGLUT1, IGF1R, PMPCB, RTN4IP1, ZYG11B, VPS13D, EGLN3,
WDR19, INPP5K, DLG5, FBXO30, EXOSC6, TMED8, SIAE, EDC4, GPATCH2L, MDM4, ZNF462, C16orf58, FYRD1, PBX1, PDP1, KIF7, ADAMTSL3, DIPK1A, CCDC66, PDE10A, ALOX5, FGFR2, FLRT3, AGL, CCDC71L,
TNRC6B, MAP2, APAF1, PIGB, FZD5, PXMP4, ATP9A, NSF, CDAN1, SLC35B1, PRUNE2, RBM15, BRI3BP, PROCR, SLIT2, TRAF4, ZNF70, EIF2AK2, SENP5, ROBO1, HSPA12A, CDCA7, KREMEN1, OXR1, ANGEL1,
ADCYAP1R1, SPNS2, ELN, RPS6KA5, SCARA3, SNX19, PRKAA1, CDH13, RORA, PLXNA1, IRAG1, ABI3BP, TRIM39, TMEM209, C1QTNF6, PLOD2, ATP2B4, ERMP1, UBTD2, SETDB1, BACH2, NTRK2, RUNX3, NRARP, TMCC1,
FICD, ACACA, TMEM268, HDHD2, VEGFA, TTF2, MSRB3, ENTREP1, KBTBD8, CYP4V2, FKBP10, MINPP1, ZNF398, SENP1, APEH, KCNMB1, SLC39A14, STXBP5, RICTOR, DUSP12, BCL11B, ERCC6L2, PFKFB3, SLC12A6, VSTM4,
COX15, CPPED1, GOLGA1, ZNF518B, A0A5G2R6Z1_PIG, MAP3K2, SNX30, BTAF1, AGO2, GTF3C4, RERE, ARG2, ZNF362, ZNF618, FGD4, SMARCC1, PLPP4, OBI1, ASB1, GLIS2, PARP4, CDK6, BCL11A, LIN37, S1PR3,
THSD4, TFRC, TRPC6

Genes annotated directly: confidence 3, Aarhus | confidence 1, Array (5):
CDH2, F1RNZ2_PIG, LOC100155572, RPL39, SSR4

Genes annotated directly: confidence 3, Aarhus; FAANG | confidence 0, Array (5):
- RPL22 (ribosomal protein L22)
- RPS11 (ribosomal protein S11)
- RPS27A (ribosomal protein S27a)
- FTH1 (ferritin heavy chain 1)
- RPL17-C18orf32

Genes annotated directly: confidence 0, Aarhus | confidence 1, Array (48):
- ADAM22 (ADAM metallopeptidase domain 22)
- ADAMTS5 (ADAM metallopeptidase with thrombospondin type 1 motif 5)
- AFF2 (ALF transcription elongation factor 2)
- AHNAK2 (AHNAK nucleoprotein 2)
- AMMECR1 (AMMECR nuclear protein 1)
- CACHD1 (cache domain containing 1)
- CDKN2B (cyclin dependent kinase inhibitor 2B)
- CHIC1 (cysteine rich hydrophobic domain 1)
- CLCN5 (chloride voltage-gated channel 5)
- CPSF4 (cleavage and polyadenylation specific factor 4)
- DDR2 (discoidin domain receptor tyrosine kinase 2)
- EEIG2 (EEIG family member 2)
- EPHB2 (EPH receptor B2)
- EXO1 (exonuclease 1)
- FADS6 (fatty acid desaturase 6)
- FGD1 (FYVE, RhoGEF and PH domain containing 1)
- FGFR3 (fibroblast growth factor receptor 3)
- GP2 (glycoprotein 2)
- HDAC6 (histone deacetylase 6)
- IPO13 (importin 13)
- KCNE5 (potassium voltage-gated channel subfamily E regulatory subunit 5)
- MAMLD1 (mastermind like domain containing 1)
- MBNL3 (muscleblind like splicing regulator 3)
- MITF (melanocyte inducing transcription factor)
- MTFR2 (mitochondrial fission regulator 2)
- NEMP2 (nuclear envelope integral membrane protein 2)
- NHSL1 (NHS like 1)
- NKRF (NFKB repressing factor)
- OIP5 (Opa interacting protein 5)
- PCDH15 (protocadherin related 15)
- PCGF5 (polycomb group ring finger 5)
- PDE3A (phosphodiesterase 3A)
- PTCHD1 (patched domain containing 1)
- PYROXD2 (pyridine nucleotide-disulphide oxidoreductase domain 2)
- RNF150 (ring finger protein 150)
- RNF181 (ring finger protein 181)
- SCML1 (Scm polycomb group protein like 1)
- SDK1 (sidekick cell adhesion molecule 1)
- SHISA9 (shisa family member 9)
- SLC25A53 (solute carrier family 25 member 53)
- SLC35B4 (solute carrier family 35 member B4)
- SLC38A5 (solute carrier family 38 member 5)
- SLC6A8 (solute carrier family 6 member 8)
- SNAI2 (snail family transcriptional repressor 2)
- TAL1 (TAL bHLH transcription factor 1, erythroid differentiation factor)
- TXK (TXK tyrosine kinase)
- VGLL3 (vestigial like family member 3)
- WNT2B (Wnt family member 2B)

Genes annotated directly: confidence 1, Aarhus | confidence 2, FAANG (66):
MRPL11, MT-2B, NFU1, MARCHF7, LOC100525275, PGLS, PAIP1, PHAX, RAB2B, CAST, PTPN2, SUGCT, HTATIP2, SNRNP27, SH3GL1, TMEM86A, TBC1D9B, SENP6, TOMM6, NANS, TMEM106C, NENF, CYCS, SNX24, DPM2,
ZNF22, BORCS7, GNPDA1, MED11, MAGOH, CD96, CDC42EP2, RAB28, F2RL2, NDUFB3, MFSD1, COMMD9, MRPL30, CD5, C5AR1, TSG101, SMIM14, TMEM205, PITHD1, NQO1, MTCH2, BAALC, TECR, SPN, APIP,
SGTA, RAB20, KAT2B, MRPL42, UBAP1, RAB3IL1, SNCG, LOC100520753, DVL3, PTGR1, IDH1, SIRT2, COX19, GUK1, MRPL55, F1STC2_PIG

Genes annotated directly: confidence 3, Aarhus; FAANG | confidence 1, Array (12):
- CD63 (CD63 molecule)
- EEF2 (eukaryotic translation elongation factor 2)
- RPL13A (ribosomal protein L13a)
- RPL3 (ribosomal protein L3)
- RPL35 (ribosomal protein L35)
- RPL38 (ribosomal protein L38)
- RPLP1 (ribosomal protein lateral stalk subunit P1)
- RPS23 (ribosomal protein S23)
- RPS25 (ribosomal protein S25)
- RPS7 (ribosomal protein S7)
- RPS8 (ribosomal protein S8)
- SPIC (Spi-C transcription factor)

Genes annotated directly: confidence 1, Aarhus | confidence 0, Array (62):
A0A287ANG8_PIG ABCD1 APEX2 APOO APOOL BCORL1 BIVM C1GALT1C1 CCDC120 CCDC22 CCNQ CHST7 COL25A1 CPE CSTF2 CXCR3 CXorf38 CYP7B1 EBP F1RYH2_PIG FAM3A FTSJ1 GAB3 GPC3 GSPT2
HAUS7 HEPH I3LQ36_PIG IL34 JADE3 KCNE4 KLHL13 LOC100521877 LOC110255204 LONRF3 LTBP2 MMGT1 MTCP1 NKAP NPY2R ORC1 PDZD11 PJA1 PKIB PLP1 POU6F2 PSAT1 RBM41 SCN2B SERINC4
SLC35A2 SMARCA1 SMC2 SPINK4 TBC1D8B TMEM185A TRAPPC2B TREX2 WDR45 XKRX ZNF182 ZUP1

Genes annotated directly: confidence 3, Aarhus | confidence 2, Array; FAANG (11):
S100A11 ARPC1B ACTG2 TPM2 CLU SLA-11 PDIA3 SLA-DQB1 SERP1 BRK1 GNAI2

Genes annotated directly: confidence 2, Aarhus | confidence 0, Array (11):
USP11, RPL10L, PRDX4, STARD8, IKBKG, FXYD2, TSR2, MRC2, NDUFA1, UXT, RENBP

Genes annotated directly: confidence 2, Aarhus | confidence 1, Array (43):
- LOC100518170
- ARMCX3 (armadillo repeat containing X-linked 3)
- UTP14A (UTP14A small subunit processome component)
- RBM10 (RNA binding motif protein 10)
- LOC100624149 (eukaryotic translation initiation factor 2 subunit 3)
- ARAF (A-Raf proto-oncogene, serine/threonine kinase)
- SASH3 (SAM and SH3 domain containing 3)
- FUNDC1 (FUN14 domain containing 1)
- DYNLT3 (dynein light chain Tctex-type 3)
- SH3KBP1 (SH3 domain containing kinase binding protein 1)
- PABIR2 (PABIR family member 2)
- HSD17B10 (hydroxysteroid 17-beta dehydrogenase 10)
- ELL (elongation factor for RNA polymerase II)
- BCAP31 (B cell receptor associated protein 31)
- NAA10 (N-alpha-acetyltransferase 10, NatA catalytic subunit)
- SYAP1 (synapse associated protein 1)
- MORF4L2 (mortality factor 4 like 2)
- CETN2 (centrin 2)
- F1RXG7_PIG
- FMR1 (Fragile X messenger ribonucleoprotein 1)
- CDK16 (cyclin dependent kinase 16)
- MECP2 (methyl-CpG binding protein 2)
- TIMP1 (TIMP metallopeptidase inhibitor 1)
- IL13RA1 (interleukin 13 receptor subunit alpha 1)
- IDH3G (isocitrate dehydrogenase (NAD(+)) 3 non-catalytic subunit gamma)
- SMC1A (structural maintenance of chromosomes 1A)
- ALG13 (ALG13 UDP-N-acetylglucosaminyltransferase subunit)
- CFP (complement factor properdin)
- FUNDC2 (FUN14 domain containing 2)
- TRAPPC9 (trafficking protein particle complex subunit 9)
- MAGT1 (magnesium transporter 1)
- ZNF75D (zinc finger protein 75D)
- XIAP (X-linked inhibitor of apoptosis)
- MAGED1 (MAGE family member D1)
- VBP1 (VHL binding protein 1)
- PGRMC1 (progesterone receptor membrane component 1)
- NXT2 (nuclear transport factor 2 like export factor 2)
- RBBP7 (RB binding protein 7, chromatin remodeling factor)
- ATP6AP2 (ATPase H+ transporting accessory protein 2)
- ARHGAP4 (Rho GTPase activating protein 4)
- DDX3X (DEAD-box helicase 3 X-linked)
- APOA1 (apolipoprotein A1)
- SMS (spermine synthase)

Genes annotated directly: confidence 2, Aarhus; Array | confidence 3, FAANG (11):
- TAGLN2 (transgelin 2)
- CD5L (CD5 molecule like)
- MYL9 (myosin light chain 9)
- EIF3H (eukaryotic translation initiation factor 3 subunit H)
- RPL14 (ribosomal protein L14)
- PRDX1 (peroxiredoxin 1)
- LOC100624650 (large ribosomal subunit protein uL6 pseudogene)
- TXN (thioredoxin)
- TXNIP (thioredoxin interacting protein)
- CTSZ (cathepsin Z)
- GRN (granulin precursor)

Genes annotated directly: confidence 3, Aarhus; FAANG (18):
CSRP1, EEF1G, FAU, FOLR1, OAZ1, RHOG, RPL11, RPL13, RPL26, RPL30, RPL37A, RPLP2, RPS16, RPS20, RPS28, RPS29, RPS3A, SERF2

Genes annotated directly: confidence 2, Aarhus | confidence 1, FAANG (61):
- A0A286ZMY0_PIG
- A0A286ZTM7_PIG
- AAMDC (adipogenesis associated Mth938 domain containing)
- ALDH7A1 (aldehyde dehydrogenase 7 family member A1)
- ARHGEF18 (Rho/Rac guanine nucleotide exchange factor 18)
- BET1L (Bet1 golgi vesicular membrane trafficking protein like)
- CAMLG (calcium modulating ligand)
- CCDC85B (coiled-coil domain containing 85B)
- CCND1 (cyclin D1)
- CD6 (CD6 molecule)
- CDC42SE2 (CDC42 small effector 2)
- CHD3 (chromodomain helicase DNA binding protein 3)
- CLEC4G (C-type lectin domain family 4 member G)
- COPB1 (COPI coat complex subunit beta 1)
- CTCF (CCCTC-binding factor)
- CTNND1 (catenin delta 1)
- DIAPH1 (diaphanous related formin 1)
- DNAJB1 (DnaJ heat shock protein family (Hsp40) member B1)
- DNAJB6 (DnaJ heat shock protein family (Hsp40) member B6)
- EHBP1L1 (EH domain binding protein 1 like 1)
- EHD2 (EH domain containing 2)
- ERAP1 (endoplasmic reticulum aminopeptidase 1)
- F1SQI2_PIG
- F2R (coagulation factor II thrombin receptor)
- FGFR4 (fibroblast growth factor receptor 4)
- GABPA (GA binding protein transcription factor subunit alpha)
- H2AX (H2A.X variant histone)
- HCAR2 (hydroxycarboxylic acid receptor 2)
- HNRNPA0 (heterogeneous nuclear ribonucleoprotein A0)
- I3LKJ7_PIG
- ICAM1 (intercellular adhesion molecule 1)
- ITGAE (integrin subunit alpha E)
- LMNB1 (lamin B1)
- LOC100519098 (sterile alpha motif domain-containing protein 9)
- LOC100522787 (adhesion G protein-coupled receptor E3)
- LOC100738479
- LTC4S (leukotriene C4 synthase)
- MARCHF1 (membrane associated ring-CH-type finger 1)
- MFF (mitochondrial fission factor)
- MKNK2 (MAPK interacting serine/threonine kinase 2)
- MOB3A (MOB kinase activator 3A)
- MRPL54 (mitochondrial ribosomal protein L54)
- NPNT (nephronectin)
- PALLD (palladin, cytoskeletal associated protein)
- PAM16 (presequence translocase associated motor 16)
- PDGFRB (platelet derived growth factor receptor beta)
- PITPNM1 (phosphatidylinositol transfer protein membrane associated 1)
- POLR2D (RNA polymerase II subunit D)
- PPA2 (inorganic pyrophosphatase 2)
- R3HDM4 (R3H domain containing 4)
- RELA (RELA proto-oncogene, NF-kB subunit)
- SAMHD1 (SAM and HD domain containing deoxynucleoside triphosphate triphosphohydrolase 1)
- SART1 (spliceosome associated factor 1, recruiter of U4/U6.U5 tri-snRNP)
- SH3BP1 (SH3 domain binding protein 1)
- SNRNP25 (small nuclear ribonucleoprotein U11/U12 subunit 25)
- STARD3NL (STARD3 N-terminal like)
- SWAP70 (switching B cell complex subunit SWAP70)
- TRIM22
- UBC (ubiquitin C)
- XCL1 (chemokine (C motif) ligand 1)
- YTHDF2 (YTH N6-methyladenosine RNA binding protein F2)

Genes annotated directly: confidence 1, Array | confidence 2, FAANG (46):
VDAC2, HERC6, ZGPAT, ABHD12, CKB, NTAN1, MRPS15, CDKN1B, PUF60, SEMA7A, CTDSP2, CHMP2A, CCT5, SNX2, EVL, ADGRE4, SYF2, VAMP3, MADCAM1, APH1A, A0A5G2QVQ2_PIG, ND6, TNFSF12, DPP7, BRD7,
LSM2, RSL1D1, NUDT21, PSMD7, SRSF10, LRP10, VPS35, SRSF5, GID8, PSMB3, SNW1, SNRPD2, RNF114, MRPL45, BABAM1, SERPINF1, NONO, SLIRP, SEC11A, RARRES2, UBL5

Genes annotated directly: confidence 2, Array | confidence 0, FAANG (4):
HOOK3, LOC100515348, ZDHHC6, ZNF800

Genes annotated directly: confidence 2, Aarhus; Array (31):
ACSL4, ALAS2, ARHGEF6, ATRX, BGN, DKC1, FHL1, GPM6B, HUWE1, I3LBH4_PIG, IDS, IGBP1, IL2RG, LOC100624648, MAOA, MED12, MSL3, MSN, OGT, OTUD5, PDHA1, PLP2, PLS3, RBMX, SLC25A5,
STAG2, TLR8, TMEM47, TSC22D3, UBA1, USP9X

Genes annotated directly: confidence 3, Aarhus | confidence 2, FAANG (4):
- CALR (calreticulin)
- CFD (complement factor D)
- RPL18A (ribosomal protein L18a)
- SERPING1 (serpin family G member 1)

Genes annotated directly: confidence 2, Aarhus | confidence 3, FAANG (6):
RPL29 RPL18 RPS13 RPS17 BTF3 RPS21

Genes annotated directly: confidence 2, Array; FAANG (20):
- CD37 (CD37 molecule)
- SERPINB9 (serpin family B member 9)
- ACP5 (acid phosphatase 5, tartrate resistant)
- MEAF6 (MYST/Esa1 associated factor 6)
- ARL6IP1 (ARL6 interacting reticulophagy regulator 1)
- BSG (basigin)
- PNRC2 (proline rich nuclear receptor coactivator 2)
- RBL2 (RB transcriptional corepressor like 2)
- THRAP3 (thyroid hormone receptor associated protein 3)
- PHYH (phytanoyl-CoA 2-hydroxylase)
- ST6GAL1 (ST6 beta-galactoside alpha-2,6-sialyltransferase 1)
- PSMB1 (proteasome 20S subunit beta 1)
- STAT1 (signal transducer and activator of transcription 1)
- ST3GAL2 (ST3 beta-galactoside alpha-2,3-sialyltransferase 2)
- TRA2B (transformer 2 beta homolog)
- HNRNPC (heterogeneous nuclear ribonucleoprotein C)
- TXNDC5 (thioredoxin domain containing 5)
- EIF6 (eukaryotic translation initiation factor 6)
- AKR1A1 (aldo-keto reductase family 1 member A1)
- PNISR (PNN interacting serine and arginine rich protein)

Genes annotated directly: confidence 2, FAANG (30):
- A0A287BQU9_PIG
- ADA2 (adenosine deaminase 2)
- ADCY7 (adenylate cyclase 7)
- ADIRF (adipogenesis regulatory factor)
- ARL5A (ADP ribosylation factor like GTPase 5A)
- ATOX1 (antioxidant 1 copper chaperone)
- CCDC32 (coiled-coil domain containing 32)
- CSF1R (colony stimulating factor 1 receptor)
- FNTA (farnesyltransferase, CAAX box, subunit alpha)
- GLB1 (galactosidase beta 1)
- GTF2F2 (general transcription factor IIF subunit 2)
- HERPUD1 (homocysteine inducible ER protein with ubiquitin like domain 1)
- HSBP1 (heat shock factor binding protein 1)
- IRF8 (interferon regulatory factor 8)
- LOC102164641 (zDHHC palmitoyltransferase 4)
- MARK3 (microtubule affinity regulating kinase 3)
- NDRG2 (NDRG family member 2)
- NDUFB10 (NADH:ubiquinone oxidoreductase subunit B10)
- ODC1 (ornithine decarboxylase 1)
- PCBD2 (pterin-4 alpha-carbinolamine dehydratase 2)
- PTMS (parathymosin)
- RPF1 (ribosome production factor 1 homolog)
- RSRP1 (arginine and serine rich protein 1)
- SSBP3 (single stranded DNA binding protein 3)
- SULT1A3 (sulfotransferase family 1A member 3)
- TMEM50A (transmembrane protein 50A)
- TNP1 (transition protein 1)
- UBE2V2 (ubiquitin conjugating enzyme E2 V2)
- WASHC3 (WASH complex subunit 3)
- YPEL3 (yippee like 3)

Genes annotated directly: confidence 0, Array | confidence 2, FAANG (14):
ANAPC11, CDC34, CORO1A, DUS1L, EML2, FIS1, ING1, LOC110258323, MSRB1, NAA38, NDFIP1, NDUFB4, PGAM5, RFXANK

Genes annotated directly: confidence 3, Array; FAANG (8):
- PTMA (prothymosin alpha)
- CYTB (cytochrome b)
- ND5 (NADH dehydrogenase subunit 5)
- ND4 (NADH dehydrogenase subunit 4)
- ND1 (NADH dehydrogenase subunit 1)
- ND3 (NADH dehydrogenase subunit 3)
- ND2 (NADH dehydrogenase subunit 2)
- COX2 (cytochrome c oxidase subunit II)

Genes annotated directly: confidence 2, Array | confidence 3, FAANG (5):
ND4L, HMOX1, A0A5G2QSM7_PIG, CSTB, RACK1

Genes annotated directly: confidence 1, Aarhus | confidence 2, Array (14):
ABCB7, ATG4A, ATP11C, CXorf21, DIAPH2, F8, LGALSL, LOC100739719, PRPS2, SLC31A1, TAF9B, THOC2, UBAP2L, ZMYM3

Term: spleen
A highly vascular ductless organ that is located in the left abdominal region near the stomach or intestine of most vertebrates and is concerned with final destruction of red blood cells, filtration and storage of blood, and production of lymphocytes.
Identifier: BTO:0001281
Parent terms: is a lymphoid tissue; is a viscus; part of immune system
